# enzyme regulator activity

Organism: Caenorhabditis elegans
Source: Gene Ontology annotations
Aspect: molecular function
Further genes annotated only to more specific terms: 376
Evidence codes: IBA biological aspect of ancestor; IEA electronic annotation; ISS sequence or structural similarity

A molecular function regulator that modulates a catalytic activity.

Genes annotated directly (1):
- rbg-2 (Rab3 GTPase-activating protein regulatory subunit): contributes to, IBA | enables, ISS

Genes annotated directly: enables, IBA (10):
cal-8, cmd-1, cox-6A, E02A10.3, K03A1.4, sbt-1, T27C10.9, W04G3.5, Y73C8B.5, Y92H12A.5

Genes annotated directly: enables, IEA (4):
- pptr-2 (Serine/threonine protein phosphatase 2A regulatory subunit)
- rpn-1 (26S proteasome non-ATPase regulatory subunit 2)
- rpn-2 (26S proteasome non-ATPase regulatory subunit 1)
- rpn-3 (26S proteasome non-ATPase regulatory subunit 3)

Identifier: GO:0030234
Synonyms: catalytic regulator activity; enzyme modulator
Parent terms: is a molecular function regulator activity
Child terms with annotated genes: enzyme inhibitor activity (101); enzyme activator activity (143); cyclase regulator activity (1); kinase regulator activity (70); phosphatase regulator activity (33); nitric-oxide synthase regulator activity (1); histone deacetylase regulator activity (3); histone acetyltransferase regulator activity (1); ornithine decarboxylase regulator activity (1); cysteine-type endopeptidase regulator activity involved in apoptotic process (2); ligase regulator activity (1); ubiquitin-protein transferase regulator activity (3); GTP cyclohydrolase I regulator activity (1); nucleoside-triphosphatase regulator activity (168); peptidase regulator activity (80); methyltransferase regulator activity (1)
